regulation of calcium ion transmembrane transport via high voltage-gated calcium channel (GO:1902514)
Rattus norvegicus, miEAA, GO Annotations indirect mature

microRNAs (2):
- rno-miR-195-5p
- rno-miR-30c-5p
